Organism: Homo sapiens
Source: Gene Ontology annotations
Aspect: biological process
Evidence codes: IBA biological aspect of ancestor; IDA direct assay; IEA electronic annotation; ISS sequence or structural similarity

Genes annotated directly (4):
- ENTPD6 (ectonucleoside triphosphate diphosphohydrolase 6): involved in, IBA
- ENTPD4 (ectonucleoside triphosphate diphosphohydrolase 4): involved in, IDA PMID:10858452; IDA PMID:9556635; IBA
- ENTPD7 (ectonucleoside triphosphate diphosphohydrolase 7): involved in, IBA
- ENTPD5 (ectonucleoside triphosphate diphosphohydrolase 5): involved in, ISS; IBA; IEA

GO term: UDP catabolic process
The chemical reactions and pathways resulting in the breakdown of UDP, uridine (5'-)diphosphate.
Identifier: GO:0006256
Synonyms: UDP breakdown; UDP catabolism; UDP degradation
Parent terms: is a pyrimidine ribonucleoside diphosphate catabolic process; is a pyrimidine ribonucleotide catabolic process; is a UDP metabolic process
